positive regulation of photoreceptor cell differentiation
Mus musculus, Gene Ontology annotations

Any process that activates or increases the frequency, rate or extent of photoreceptor cell differentiation. An example of this process is found in Drosophila melanogaster.

Identifier: GO:0046534
Synonyms: positive regulation of photoreceptor differentiation; up regulation of photoreceptor cell differentiation; up regulation of photoreceptor differentiation; up-regulation of photoreceptor cell differentiation; up-regulation of photoreceptor differentiation; upregulation of photoreceptor cell differentiation
Parent terms: is a positive regulation of neuron differentiation; is a regulation of photoreceptor cell differentiation; is a positive regulation of multicellular organismal process
Regulates: positively regulates photoreceptor cell differentiation
Aspect: biological process
Evidence codes: IEA electronic annotation; ISO sequence orthology

Genes annotated directly (2):
- Crx (cone-rod homeobox): involved in, IEA
- Shh (sonic hedgehog signaling molecule): involved in, ISO
